nickel cation binding
Sus scrofa, Gene Ontology annotations

Binding to a nickel (Ni) cation.

Identifier: GO:0016151
Synonyms: Ni binding; nickel binding
Parent terms: is a transition metal ion binding
Aspect: molecular function
Evidence codes: IEA electronic annotation

Genes annotated directly: enables, IEA (4):
ADI1, CA3, CDO1, NDRG1
